# TG(20:2n6/22:4(7Z,10Z,13Z,16Z)/20:4(8Z,11Z,14Z,17Z))

Organism: Homo sapiens
Source: Harmonizome dataset HMDB Metabolites of Enzymes
Set type: metabolite
Association: protein-metabolite associations by manual literature curation
Measurement: association by literature curation

Genes (34):
APOA1, APOA4, APOA5, APOB, APOC3, APOE, CD36, CEL, CES1, CETP, CPT1A, CPT1B, CPT2, DGAT1, DGAT2, LIPA, LIPC, LIPE, LIPF, LIPG, LPL, MGLL, MOGAT1, MOGAT2, MOGAT3,
MTTP, P4HB, PLB1, PNLIP, PNLIPRP1, PNLIPRP2, PNPLA3, PNPLA4, SLC27A1

Link: http://www.hmdb.ca/metabolites/HMDB53545
